Fish-Eye Disease
Homo sapiens, Enrichr library DisGeNET

Set type: genes associated with a disease
Resource: https://www.disgenet.org

Genes (16):
ACOX1 APOA1 APOA2 CAD CLU COL8A2 GPR162 LCAT LPAL2 PITX2 PPARA PPARG PTPRG TCF4 TGFBI ZEB1
